Cell type: Anti-inflammatory M2 macrophage, Hypothalamus
Species: Mus musculus
Database: CellMarker 2.0
Papers: Visceral adipose tissue imparts peripheral macrophage influx into the hypothalamus. Journal of neuroinflammation 2021 (PMID 34154608)
Tissue: Hypothalamus
Condition: normal

Marker genes (1):
- Mrc1 (mannose receptor, C type 1): reported as CD206; experiment (PMID 34154608)
